Disease: Fanconi anemia complementation group R
Species: Homo sapiens
Database: GenCC gene-disease validity submissions
Identifier: MONDO:0014986

Genes (1):
- RAD51 (RAD51 recombinase): moderate (autosomal dominant, Ambry Genetics); strong (autosomal dominant, Labcorp Genetics (formerly Invitae)) PMID:26253028 PMID:26681308; strong (autosomal dominant, PanelApp Australia) PMID:26253028 PMID:26681308
